Compounds and their targets, DGIdb
Organism: Homo sapiens

2,4-DIAMINOTOLUENE: AHR (DTC)
BETA-NAPHTHOFLAVONE: AHR (DTC); CYP1B1 (DTC); PAX8 (DTC)
BENZO[DEF]CHRYSENE: AHR (DTC); GMNN (DTC)
PENT-1-ENE: AHR (DTC); NFE2L2 (DTC)
BENZOFURAN: AHR (DTC); NFE2L2 (DTC); AR (DTC)
methylcholanthrene: AHR (PharmGKB)
RVT-505: AHR (TTD)
TAPINAROF: AHR (agonist; ChEMBL, GuideToPharmacology)
JX-929: AICDA (TTD)
DUBORIMYCIN: AKR1A1 (PharmGKB)
TECTORIGENIN: AKR1B1 (NCI)
RECOMBINANT GROWTH FACTOR: AKR1B1 (NCI)
QR-333: AKR1B1 (TTD)
ARI-809: AKR1B1 (TTD)
M-16209: AKR1B1 (TTD)
LIDORESTAT: AKR1B1 (TTD)
T2c-003: AKR1B1 (TTD)
ALO-1567: AKR1B1 (TTD)
ADMVA: AKR1B1 (TTD)
FIDARESTAT: AKR1B1 (TTD)
CONTIGOSIDE B: AKR1B1 (TTD); ACE (TTD)
SSR-125047: AKR1B1 (TTD); SIGMAR1 (TTD)
RANIRESTAT: AKR1B1 (TTD, TdgClinicalTrial)
CAFICRESTAT: AKR1B1 (inhibitor; ChEMBL)
TOLRESTAT: AKR1B1 (inhibitor; ChEMBL, GuideToPharmacology); AKR1B10 (DTC)
LIDORESTAT ANHYDROUS: AKR1B1 (inhibitor; GuideToPharmacology)
AK198: AKR1B1 (inhibitor; GuideToPharmacology)
ZENARESTAT: AKR1B1 (inhibitor; GuideToPharmacology)
ZOPOLRESTAT: AKR1B1 (inhibitor; GuideToPharmacology)
3,5-DIBROMOSALICYLIC ACID: AKR1C1 (DTC)
3,5-DICHLOROSALICYLIC ACID: AKR1C1 (DTC)
2-(4-CHLOROBENZYLIDENE)CYCLOPENTANONE: AKR1C1 (DTC)
3-((4-NITROPHENYL)AMINO)BENZOIC ACID: AKR1C3 (DTC)
3-[(4-ACETYLPHENYL)AMINO]BENZOIC ACID: AKR1C3 (DTC)
3-((4-(TRIFLUOROMETHYL)PHENYL)AMINO)BENZOIC ACID: AKR1C3 (DTC)
BACCHARIN: AKR1C3 (DTC)
Isoquinolone derivative 1: AKR1C3 (TTD)
N-(benzimidazole/indole) benzoic acid derivative 2: AKR1C3 (TTD)
N-(indolylcarbonyl)-piperidine derivative 1: AKR1C3 (TTD)
Nitrogen/sulfur-substituted estrene derivative 1: AKR1C3 (TTD)
